Organism: Homo sapiens
Source: Harmonizome dataset GO Molecular Function Annotations 2025
Set type: molecular function
Association: gene-molecular function associations from curated gene annotations
Measurement: association by literature curation

Genes (10):
WASHC1, AGAP2, PIK3IP1, WDR81, PRKD1, RUBCN, ATG14, WDR91, PIK3R1, FLT3

Gene list: phosphatidylinositol 3-kinase regulator activity
Modulates the activity of any of the phosphatidylinositol 3-kinases (PI3Ks). Regulatory subunits can link a PI3K catalytic subunit to upstream signaling events and help position the catalytic subunits close to their lipid substrates. (Gene Ontology, GO_0035014)
Link: http://amigo.geneontology.org/amigo/term/GO:0035014
